positive regulation of abscisic acid-activated signaling pathway
Rattus norvegicus, Gene Ontology annotations

Any process that activates or increases the frequency, rate or extent of abscisic acid (ABA) signaling.

Identifier: GO:0009789
Synonyms: positive regulation of abscisic acid mediated signalling; up regulation of abscisic acid mediated signaling; up-regulation of abscisic acid mediated signaling; upregulation of abscisic acid mediated signaling
Parent terms: is a regulation of abscisic acid-activated signaling pathway; is a positive regulation of signal transduction
Regulates: positively regulates abscisic acid-activated signaling pathway
Aspect: biological process
Evidence codes: ISO sequence orthology

Genes annotated directly (1):
- Lancl2 (LanC like glutathione S-transferase 2): involved in, ISO
